Organism: Homo sapiens
Source: Enrichr library DisGeNET
Set type: genes associated with a disease
Resource: https://www.disgenet.org

Genes (13):
REN PHPT1 PTH GNAS-AS1 SOX3 GHRH PTH1R GNAS WDR20 PTRH1 ASAH1 PTHLH STX16

Gene set: PSEUDOHYPOPARATHYROIDISM, TYPE IB
